microRNA: gga-miR-6551-5p
Species: Gallus gallus
Database: miRDB v6.0
Method: targets predicted by MirTarget, scored from 50 to 100; a score above 80 is most likely real

Predicted targets, score 80 to 90 (28):
- AEBP2 (AE binding protein 2)
- AKT1 (AKT serine/threonine kinase 1)
- ANAPC4 (anaphase promoting complex subunit 4)
- ATAD5 (ATPase family, AAA domain containing 5)
- ATG16L2 (autophagy related 16 like 2)
- BAG5 (BAG cochaperone 5)
- C19orf44 (C19orf44 homolog)
- CGNL1 (cingulin like 1)
- CPED1 (cadherin-like and PC-esterase domain containing 1)
- GAS7 (growth arrest specific 7)
- GCM1 (glial cells missing homolog 1)
- GRID1 (glutamate ionotropic receptor delta type subunit 1)
- HIF1A (hypoxia inducible factor 1 alpha subunit)
- LRRTM3 (leucine rich repeat transmembrane neuronal 3)
- MALSU1 (mitochondrial assembly of ribosomal large subunit 1)
- MAP3K7 (mitogen-activated protein kinase kinase kinase 7)
- PHF19 (PHD finger protein 19)
- PPP2R2A (protein phosphatase 2 regulatory subunit Balpha)
- RECK (reversion inducing cysteine rich protein with kazal motifs)
- SEPTIN7 (septin 7)
- SLC1A4 (solute carrier family 1 member 4)
- SLC26A4 (solute carrier family 26 member 4)
- SLITRK6 (SLIT and NTRK like family member 6)
- SNCA (synuclein alpha)
- TRAF3 (TNF receptor associated factor 3)
- TRIB2 (tribbles pseudokinase 2)
- TRPC4 (transient receptor potential cation channel subfamily C member 4)
- ZMYND11 (zinc finger MYND-type containing 11)

Predicted targets, score 90 to 100 (11):
- ATAD2B (ATPase family, AAA domain containing 2B)
- CRHR2 (corticotropin releasing hormone receptor 2)
- FAM217B (family with sequence similarity 217 member B)
- GRB10 (growth factor receptor bound protein 10)
- HERC3 (HECT and RLD domain containing E3 ubiquitin protein ligase 3)
- KCNS2 (potassium voltage-gated channel modifier subfamily S member 2)
- MYH11 (myosin, heavy chain 11, smooth muscle)
- POMP (proteasome maturation protein)
- RFX4 (regulatory factor X4)
- WBP2NL (WBP2 N-terminal like)
- WEE1 (WEE1 G2 checkpoint kinase)

Transcript models since retired from RefSeq, score 80 or more (19):
- XM_015284681
- XM_015281046
- XM_015284930
- XM_015284823
- XM_419832
- XM_015278902
- XM_015278901
- XM_015287568
- XM_004944816
- XM_015288097
- XM_001231776
- XM_015279877
- XM_015284677
- XM_015287818
- XM_413790
- XM_015295220
- XM_015295215
- XM_015287823
- XM_015276203
